eukaryotic initiation factor eIF2 binding
Arabidopsis thaliana, Gene Ontology annotations

Binding to eukaryotic initiation factor eIF2, a protein complex involved in the initiation of ribosome-mediated translation.

Identifier: GO:0071074
Parent terms: is a translation initiation factor binding
Aspect: molecular function
Evidence codes: IBA biological aspect of ancestor

Genes annotated directly (2):
- AT1G36730 (Translation initiation factor IF2/IF5): enables, IBA
- AT1G77840 (Translation initiation factor IF2/IF5): enables, IBA
